Streptomyces collinus: curated Gene Ontology annotations
Source: UniProt-GOA
Evidence codes: IDA direct assay

large ribosomal subunit (cellular component, GO:0015934)
- rplB (Large ribosomal subunit protein uL2): part of, IDA PMID:9299515

translation (biological process, GO:0006412)
- rplB: involved in, IDA PMID:9299515

NADP binding (molecular function, GO:0050661)
- ccr (Crotonyl-CoA reductase): enables, IDA PMID:8521864

crotonyl-CoA reductase activity (molecular function, GO:0043880)
- ccr: enables, IDA PMID:8521864

structural constituent of ribosome (molecular function, GO:0003735)
- rplB: enables, IDA PMID:9299515
